Organism: Homo sapiens
Source: DisGeNET, all sources
Class: Finding

Score 0.1 to 0.3 (14):
- AKT1 (AKT serine/threonine kinase 1)
- CHN1 (chimerin 1)
- ERF (ETS2 repressor factor)
- FGFR3 (fibroblast growth factor receptor 3)
- FGFR2 (fibroblast growth factor receptor 2)
- OTX2 (orthodenticle homeobox 2)
- PRRX1 (paired related homeobox 1)
- PTEN (phosphatase and tensin homolog)
- TCOF1 (treacle ribosome biogenesis factor 1)
- TWIST1 (twist family bHLH transcription factor 1)
- POLR1C (RNA polymerase I and III subunit C)
- MAFB (MAF bZIP transcription factor B)
- POLR1D (RNA polymerase I and III subunit D)
- COL25A1 (collagen type XXV alpha 1 chain)

Disease: Narrow internal auditory canal
UMLS: C4023383
